# polymicrogyria

Organism: Homo sapiens
Source: GenCC gene-disease validity submissions

Genes (1):
- ENO1 (enolase 1): limited (autosomal dominant, PanelApp Australia) PMID:32488097

Identifier: MONDO:0000087
